Gene set: TG(16:0/18:4(6Z,9Z,12Z,15Z)/20:3n6)
Species: Homo sapiens
Database: Harmonizome dataset HMDB Metabolites of Enzymes
Link: http://www.hmdb.ca/metabolites/HMDB44517
Set type: metabolite
Association: protein-metabolite associations by manual literature curation
Measurement: association by literature curation

Genes (34):
- APOA1 (apolipoprotein A1)
- APOA4 (apolipoprotein A4)
- APOA5 (apolipoprotein A5)
- APOB (apolipoprotein B)
- APOC3 (apolipoprotein C3)
- APOE (apolipoprotein E)
- CD36 (CD36 molecule (CD36 blood group))
- CEL (carboxyl ester lipase)
- CES1 (carboxylesterase 1)
- CETP (cholesteryl ester transfer protein)
- CPT1A (carnitine palmitoyltransferase 1A)
- CPT1B (carnitine palmitoyltransferase 1B)
- CPT2 (carnitine palmitoyltransferase 2)
- DGAT1 (diacylglycerol O-acyltransferase 1)
- DGAT2 (diacylglycerol O-acyltransferase 2)
- LIPA (lipase A, lysosomal acid type)
- LIPC (lipase C, hepatic type)
- LIPE (lipase E, hormone sensitive type)
- LIPF (lipase F, gastric type)
- LIPG (lipase G, endothelial type)
- LPL (lipoprotein lipase)
- MGLL (monoglyceride lipase)
- MOGAT1 (monoacylglycerol O-acyltransferase 1)
- MOGAT2 (monoacylglycerol O-acyltransferase 2)
- MOGAT3 (monoacylglycerol O-acyltransferase 3)
- MTTP (microsomal triglyceride transfer protein)
- P4HB (prolyl 4-hydroxylase subunit beta)
- PLB1 (phospholipase B1)
- PNLIP (pancreatic lipase)
- PNLIPRP1 (pancreatic lipase related protein 1)
- PNLIPRP2 (pancreatic lipase related protein 2 (gene/pseudogene))
- PNPLA3 (patatin like domain 3, 1-acylglycerol-3-phosphate O-acyltransferase)
- PNPLA4 (patatin like domain 4, phospholipase and triacylglycerol lipase)
- SLC27A1 (solute carrier family 27 member 1)
